calcium ion homeostasis
Danio rerio, FishEnrichr library Phenotype GeneRIF

Set type: genes linked to the term through PubMed papers that mention both

Genes (9):
- ap1b1 (adaptor related protein complex 1 subunit beta 1)
- atp1a1a.1 (ATPase Na+/K+ transporting subunit alpha 1a, tandem duplicate 1)
- enpp1 (ectonucleotide pyrophosphatase/phosphodiesterase 1)
- entpd1 (ectonucleoside triphosphate diphosphohydrolase 1)
- gcm2 (GCM transcription factor 2)
- hif1ab (hypoxia inducible factor 1 subunit alpha b)
- panx1a (pannexin 1a)
- piezo1 (piezo type mechanosensitive ion channel component 1 (Er blood group))
- trpv6 (transient receptor potential cation channel, subfamily V, member 6)
